Gene set: CYBB
Species: Homo sapiens
Database: Harmonizome dataset Pathway Commons Protein-Protein Interactions
Description: cytochrome b-245, beta polypeptide. Cytochrome b (-245) is composed of cytochrome b alpha (CYBA) and beta (CYBB) chain. It has been proposed as a primary component of the microbicidal oxidase system of phagocytes. CYBB deficiency is one of five described biochemical defects associated with chronic granulomatous disease (CGD). In this disorder, there is decreased activity of phagocyte NADPH oxidase; neutrophils are able to phagocytize bacteria but cannot kill them in the phagocytic vacuoles. The cause of the killing defect is an inability to increase the cell's respiration and consequent failure to deliver activated oxygen into the phagocytic vacuole. [provided by RefSeq, Jul 2008] (NCBI Entrez Gene Database, 1536)
Link: http://www.ncbi.nlm.nih.gov/gene/1536
Set type: interacting protein
Association: protein-protein associations from low-throughput or high-throughput protein-protein interaction data
Measurement: association by data aggregation

Genes (14):
- NOX1 (NADPH oxidase 1)
- ACTG1 (actin gamma 1)
- IQGAP1 (IQ motif containing GTPase activating protein 1)
- NCF2 (neutrophil cytosolic factor 2)
- UBC (ubiquitin C)
- NCF4 (neutrophil cytosolic factor 4)
- SUMO1 (small ubiquitin like modifier 1)
- CYBA (cytochrome b-245 alpha chain)
- NCF1 (neutrophil cytosolic factor 1)
- RAC1 (Rac family small GTPase 1)
- TNFRSF1A (TNF receptor superfamily member 1A)
- RAC2 (Rac family small GTPase 2)
- ACTB (actin beta)
- RFK (riboflavin kinase)
